# Cebpb (CCAAT/enhancer binding protein beta) (part 3 of 5)

Organism: Mus musculus
Source: TFLink, small- and large-scale evidence

Targets, continued:
Iars1 Iars2 Iba57 Ibsp Ibtk Ica1 Ica1l Icam1 Icam2 Icam4 Icam5 Ice1 Ice2 Icmt Icos Icosl Id1 Id2 Id3 Id4 Ide Idh1 Idh2 Idh3a Idh3b
Idh3g Idi1 Idnk Ido1 Ido2 Ids Idua Ier2 Ier3 Ier3ip1 Ier5 Ier5l Iffo1 Iffo2 Ifi203 Ifi204 Ifi205 Ifi206 Ifi207 Ifi208 Ifi209 Ifi211 Ifi213 Ifi27 Ifi27l2a
Ifi27l2b Ifi30 Ifi35 Ifi44 Ifi44l Ifi47 Ifih1 Ifit1 Ifit1bl1 Ifit1bl2 Ifit2 Ifit3 Ifit3b Ifitm1 Ifitm10 Ifitm2 Ifitm3 Ifitm5 Ifitm6 Ifitm7 Ifna1 Ifna16 Ifna2 Ifna4 Ifna6
Ifna9 Ifnab Ifnar1 Ifnar2 Ifnb1 Ifngr1 Ifngr2 Ifnk Ifnl2 Ifnl3 Ifnlr1 Ifrd1 Ifrd2 Ift122 Ift140 Ift172 Ift20 Ift22 Ift25 Ift27 Ift38 Ift43 Ift46 Ift52 Ift54
Ift56 Ift57 Ift70a1 Ift70a2 Ift70b Ift74 Ift80 Ift81 Ift88 Iftap Igbp1 Igdcc3 Igf1 Igf1r Igf2 Igf2bp1 Igf2bp2 Igf2bp3 Igf2r Igfals Igfbp1 Igfbp2 Igfbp3 Igfbp4 Igfbp5
Igfbp6 Igfbpl1 Igflr1 Igfn1 Ighd Ighe Ighg2b Ighj1 Ighj2 Ighmbp2 Ighv1-12 Ighv1-18 Ighv1-23 Ighv1-24 Ighv1-31 Ighv1-42 Ighv1-47 Ighv1-52 Ighv1-58 Ighv1-66 Ighv1-67 Ighv1-69 Ighv1-74 Ighv1-78 Ighv1-82
Ighv1-84 Ighv14-2 Ighv2-9-1 Ighv5-15 Ighv5-16 Ighv6-3 Ighv6-4 Ighv6-5 Ighv6-6 Ighv8-12 Ighv8-2 Ighv8-5 Igkc Igkj1 Igkj2 Igkj3 Igkj5 Igkv1-35 Igkv10-95 Igkv11-125 Igkv12-46 Igkv12-89 Igkv12-98 Igkv14-111 Igkv14-126
Igkv15-103 Igkv18-36 Igkv19-93 Igkv2-112 Igkv3-10 Igkv3-7 Igkv4-70 Igkv4-78 Igkv4-80 Igkv5-39 Igkv6-13 Igkv6-14 Igkv6-15 Igkv6-32 Igkv8-24 Igkv8-28 Iglc2 Iglc4 Igll1 Iglon5 Igsf1 Igsf10 Igsf11 Igsf3 Igsf5
Igsf6 Igsf8 Igsf9 Igsf9b Igtp Ihh Iho1 Iigp1 Iigp1c Ik Ikbip Ikbkb Ikbke Ikbkg Ikzf2 Ikzf3 Ikzf4 Ikzf5 Il10 Il10ra Il10rb Il11 Il11ra1 Il12a Il12b
Il12rb1 Il12rb2 Il13 Il13ra1 Il13ra2 Il15 Il15ra Il16 Il17a Il17c Il17f Il17ra Il17rb Il17rc Il17rd Il17re Il18bp Il18r1 Il18rap Il19 Il1a Il1b Il1f10 Il1f9 Il1r1
Il1r2 Il1rap Il1rl1 Il1rl2 Il1rn Il20 Il20ra Il20rb Il21r Il22 Il22ra1 Il22ra2 Il23a Il23r Il24 Il27 Il27ra Il2ra Il2rb Il2rg Il31 Il31ra Il33 Il34 Il36a
Il36b Il36rn Il3ra Il4 Il4i1 Il4ra Il5 Il5ra Il6 Il6ra Il6st Il7 Il7r Il9 Il9r Ildr1 Ildr2 Ilf2 Ilf3 Ilk Ilkap Ilrun Immp1l Immp2l Immt
Imp3 Imp4 Impa1 Impa2 Impact Impdh1 Impdh2 Inafm1 Inafm2 Inava Inca1 Incenp Inf2 Ing1 Ing2 Ing3 Ing4 Ing5 Inha Inhba Inhbb Inhbc Inhbe Inhca Inip
Inka1 Inka2 Inmt Ino80 Ino80b Ino80c Ino80d Ino80e Inpp1 Inpp4a Inpp4b Inpp5a Inpp5b Inpp5d Inpp5e Inpp5f Inpp5j Inpp5k Inppl1 Ins1 Ins2 Insc Insig1 Insig2 Insl5
Insl6 Insm1 Insm2 Insr Insrr Insyn1 Insyn2a Ints1 Ints10 Ints11 Ints12 Ints13 Ints14 Ints2 Ints3 Ints4 Ints5 Ints6 Ints6l Ints7 Ints8 Ints9 Intu Invs Ip6k1
Ip6k2 Ipcef1 Ipmk Ipo11 Ipo13 Ipo4 Ipo5 Ipo7 Ipo8 Ipo9 Ipp Ippk Iqank1 Iqcb1 Iqcc Iqce Iqcf1 Iqcf3 Iqcf4 Iqcg Iqch Iqcj Iqck Iqcm Iqgap1
Iqgap2 Iqgap3 Iqsec1 Iqsec2 Iqub Irag1 Irag2 Irak1 Irak1bp1 Irak2 Irak3 Irak4 Ireb2 Irf1 Irf2 Irf2bp1 Irf2bp2 Irf2bpl Irf3 Irf4 Irf5 Irf6 Irf7 Irf8 Irf9
Irgc Irgm1 Irgm2 Irgq Irs1 Irs2 Irs3 Irx1 Irx2 Irx3 Irx4 Irx5 Irx6 Isca1 Isca2 Iscu Isg15 Isg20 Isg20l2 Isl1 Isl2 Islr Islr2 Ism1 Ism2
Isoc1 Isoc2a Isoc2b Ist1 Isx Isy1 Isyna1 Itch Itfg1 Itfg2 Itga1 Itga10 Itga11 Itga2 Itga2b Itga3 Itga4 Itga5 Itga6 Itga7 Itga8 Itga9 Itgad Itgal Itgam
Itgav Itgax Itgb1 Itgb1bp1 Itgb1bp2 Itgb2 Itgb2l Itgb3 Itgb3bp Itgb4 Itgb5 Itgb6 Itgb7 Itgb8 Itgbl1 Itih1 Itih2 Itih3 Itih4 Itih5 Itk Itln1 Itm2a Itm2b Itm2c
Itpa Itpk1 Itpka Itpkb Itpkc Itpr1 Itpr2 Itpr3 Itprid1 Itprid2 Itprip Itpripl1 Itpripl2 Itsn1 Itsn2 Ivd Ivl Ivns1abp Iws1 Iyd Izumo1 Izumo1r Izumo2 Izumo3 Izumo4
Jade1 Jade2 Jade3 Jag1 Jag2 Jagn1 Jak1 Jak2 Jak3 Jakmip1 Jakmip3 Jam2 Jam3 Jaml Jarid2 Jazf1 Jcad Jdp2 Jhy Jkamp Jkampl Jmjd1c Jmjd4 Jmjd6 Jmjd7
Jmjd8 Jmy Josd1 Josd2 Jph1 Jph2 Jph3 Jph4 Jpt1 Jpt2 Jrk Jrkl Jsrp1 Jtb Jun Junb Jund Jup Kalrn Kank1 Kank2 Kank3 Kank4 Kansl1 Kansl1l
Kansl2 Kansl3 Kantr Kars1 Kash5 Kat14 Kat2a Kat2b Kat5 Kat6a Kat6b Kat7 Kat8 Katna1 Katnal1 Katnal2 Katnb1 Katnbl1 Katnip Kazald1 Kazn Kbtbd11 Kbtbd12 Kbtbd13 Kbtbd2
Kbtbd3 Kbtbd4 Kbtbd6 Kbtbd7 Kbtbd8 Kcmf1 Kcna1 Kcna10 Kcna2 Kcna3 Kcna4 Kcna5 Kcna6 Kcna7 Kcnab1 Kcnab2 Kcnab3 Kcnb1 Kcnb2 Kcnc1 Kcnc2 Kcnc3 Kcnc4 Kcnd1 Kcnd3
Kcne1 Kcne2 Kcne3 Kcne4 Kcne5 Kcnf1 Kcng1 Kcng2 Kcng3 Kcng4 Kcnh1 Kcnh2 Kcnh4 Kcnh5 Kcnh6 Kcnh7 Kcnh8 Kcnip1 Kcnip2 Kcnip3 Kcnip4 Kcnj1 Kcnj10 Kcnj11 Kcnj12
Kcnj13 Kcnj14 Kcnj16 Kcnj2 Kcnj3 Kcnj4 Kcnj5 Kcnj6 Kcnj8 Kcnj9 Kcnk10 Kcnk12 Kcnk13 Kcnk15 Kcnk16 Kcnk2 Kcnk3 Kcnk4 Kcnk5 Kcnk6 Kcnma1 Kcnmb1 Kcnmb2 Kcnmb3 Kcnmb4
Kcnn1 Kcnn2 Kcnn3 Kcnn4 Kcnq1 Kcnq2 Kcnq3 Kcnq4 Kcnq5 Kcns1 Kcns2 Kcns3 Kcnt1 Kcnt2 Kcnu1 Kcnv2 Kcp Kctd1 Kctd10 Kctd11 Kctd12 Kctd13 Kctd14 Kctd15 Kctd16
Kctd17 Kctd18 Kctd19 Kctd2 Kctd20 Kctd21 Kctd3 Kctd4 Kctd5 Kctd6 Kctd7 Kctd8 Kctd9 Kdelr1 Kdelr2 Kdelr3 Kdf1 Kdg4 Kdm1a Kdm1b Kdm2b Kdm3a Kdm3b Kdm4a Kdm4b
Kdm4c Kdm4d Kdm5a Kdm5b Kdm5c Kdm5d Kdm6a Kdm6b Kdm7a Kdm8 Kdr Kdsr Keap1 Keg1 Kel Kera Khdc3 Khdc4 Khdrbs1 Khdrbs2 Khdrbs3 Khk Khnyn Khsrp Kiaa0100
Kiaa0895 Kiaa1522 Kidins220 Kif11 Kif12 Kif13a Kif13b Kif14 Kif15 Kif16b Kif17 Kif18a Kif18b Kif19a Kif19b Kif1a Kif1b Kif1c Kif20a Kif20b Kif21a Kif21b Kif22 Kif23 Kif24
Kif26a Kif26b Kif28 Kif2a Kif2c Kif3a Kif3b Kif3c Kif4 Kif5b Kif5c Kif6 Kif7 Kif9 Kifap3 Kifbp Kifc1 Kifc2 Kifc3 Kifc5b Kin Kirrel1 Kirrel2 Kirrel3 Kiss1
Kiss1r Kit Kitl Kiz Klb Klc1 Klc2 Klc3 Klc4 Klf10 Klf11 Klf13 Klf14 Klf15 Klf16 Klf17 Klf2 Klf3 Klf4 Klf5 Klf7 Klf8 Klf9 Klhdc1 Klhdc10
Klhdc2 Klhdc3 Klhdc4 Klhdc7a Klhdc8a Klhdc8b Klhdc9 Klhl1 Klhl10 Klhl11 Klhl12 Klhl13 Klhl14 Klhl15 Klhl17 Klhl18 Klhl2 Klhl20 Klhl21 Klhl22 Klhl23 Klhl24 Klhl25 Klhl26 Klhl28
Klhl29 Klhl3 Klhl30 Klhl31 Klhl32 Klhl33 Klhl34 Klhl35 Klhl36 Klhl38 Klhl4 Klhl41 Klhl42 Klhl5 Klhl6 Klhl7 Klhl8 Klhl9 Klk1 Klk10 Klk11 Klk14 Klk1b1 Klk1b11 Klk1b16
Klk1b26 Klk1b27 Klk1b4 Klk1b8 Klk7 Klk9 Klkb1 Klra1 Klra10 Klra17 Klra2 Klra3 Klra5 Klra6 Klra7 Klra8 Klrb1a Klrb1b Klrb1c Klrb1f Klrc1 Klrc2 Klrd1 Klre1 Klrg1
Klrg2 Klri1 Klri2 Klrk1 Kmo Kmt2a Kmt2b Kmt2d Kmt2e Kmt5a Kmt5b Kmt5c Kncn Kndc1 Kng1 Kng2 Knl1 Knop1 Knstrn Kntc1 Kpna1 Kpna2 Kpna3 Kpna4 Kpna6
Kpna7 Kpnb1 Kprp Kptn Krabd3 Kras Krcc1 Kremen1 Kri1 Krit1 Krr1 Krt1 Krt10 Krt13 Krt14 Krt15 Krt16 Krt17 Krt18 Krt19 Krt20 Krt222 Krt23 Krt24 Krt25
Krt27 Krt33a Krt39 Krt4 Krt42 Krt6a Krt7 Krt72 Krt74 Krt75 Krt76 Krt78 Krt8 Krt80 Krt81 Krt82 Krt83 Krt86 Krt88 Krt90 Krtap1-4 Krtap1-5 Krtap10-25 Krtap10-27 Krtap10-34
Krtap10-4 Krtap12-1 Krtap12-20 Krtap12-22 Krtap13-1 Krtap13-20 Krtap13-21 Krtap14 Krtap15-1 Krtap16-1 Krtap16-3 Krtap17-1 Krtap19-1 Krtap2-22 Krtap20-22 Krtap20-23 Krtap20-24 Krtap24-1 Krtap26-1 Krtap28-13 Krtap31-3 Krtap4-24 Krtap4-25 Krtap4-26 Krtap4-27
Krtap4-7 Krtap4-8 Krtap5-2 Krtap5-21 Krtap5-3 Krtap6-2 Krtap6-5 Krtap6-6 Krtap7-1 Krtap9-1 Krtap9-20 Krtap9-3 Krtcap2 Krtcap3 Krtdap Ksr1 Ksr2 Kti12 Ktn1 Kxd1 Ky Kyat1 Kyat3 Kynu L1cam
L1td1 L2hgdh L3hypdh L3mbtl1 L3mbtl2 L3mbtl3 Lacc1 Lactb Lactb2 Lactbl1 Lad1 Lag3 Lage3 Lair1 Lama1 Lama2 Lama3 Lama4 Lama5 Lamb1 Lamb2 Lamb3 Lamc1 Lamc2 Lamc3
Lamp1 Lamp2 Lamp3 Lamp5 Lamtor1 Lamtor2 Lamtor3 Lamtor4 Lamtor5 Lancl1 Lancl2 Lao1 Lap3 Laptm4a Laptm4b Laptm5 Large1 Large2 Larp1 Larp1b Larp4 Larp4b Larp6 Larp7 Lars1
Lars2 Las1l Lasp1 Lat Lat2 Lats1 Lats2 Lax1 Layn Lbh Lbhd1 Lbhd2 Lbp Lbr Lbx1 Lca5 Lca5l Lcat Lce1a1 Lce1a2 Lce1b Lce1c Lce1d Lce1e Lce1f
Lce1g Lce1h Lce1j Lce3a Lce3b Lce3e Lce3f Lce6a Lck Lclat1 Lcmt1 Lcmt2 Lcn10 Lcn12 Lcn2 Lcn3 Lcn5 Lcn6 Lcn9 Lcor Lcorl Lcp1 Lcp2 Lctl Ldaf1
Ldah Ldb1 Ldb2 Ldb3 Ldha Ldhb Ldhd Ldlr Ldlrad1 Ldlrad2 Ldlrad3 Ldlrad4 Ldlrap1 Leap2 Lect2 Lef1 Lefty1 Lekr1 Lelp1 Lemd1 Lemd2 Lemd3 Lenep Leng1 Leng8
Leng9 Leo1 Lep Lepr Leprot Leprotl1 Letm1 Letm2 Letmd1 Lfng Lgals1 Lgals12 Lgals2 Lgals3 Lgals3bp Lgals4 Lgals7 Lgals8 Lgals9 Lgalsl Lgalslb Lgi1 Lgi2 Lgi3 Lgi4
Lgmn Lgr4 Lgr5 Lgr6 Lgsn Lhb Lhfpl2 Lhfpl3 Lhfpl4 Lhfpl5 Lhfpl6 Lhfpl7 Lhpp Lhx1 Lhx2 Lhx3 Lhx4 Lhx6 Lhx8 Lhx9 Lias Liat1 Lif Lifr Lig1
Lig3 Lig4 Lilra5 Lilra6 Lilrb4a Lilrb4b Lim2 Lima1 Limch1 Limd1 Limd2 Lime1 Limk1 Limk2 Lims1 Lims2 Lin28a Lin37 Lin52 Lin54 Lin7a Lin7b Lin7c Lin9 Lingo1
Lingo2 Lingo3 Lingo4 Lins1 Lipa Lipc Lipe Lipg Liph Lipk Lipm Lipn Lipt1 Lipt2 Litaf Litafd Lix1 Lix1l Lkaaear1 Llgl1 Llgl2 Llph Lman1 Lman2 Lman2l
Lmbr1 Lmbr1l Lmbrd1 Lmbrd2 Lmcd1 Lmf1 Lmf2 Lmln Lmna Lmnb1 Lmnb2 Lmntd1 Lmntd2 Lmo1 Lmo2 Lmo3 Lmo4 Lmo7 Lmod1 Lmod2 Lmod3 Lmtk2 Lmtk3 Lmx1a Lnpep
Lnpk Lnx1 Lnx2 Lonp1 Lonp2 Lonrf1 Lonrf2 Lonrf3 Loricrin Lox Loxhd1 Loxl1 Loxl3 Loxl4 Lpar1 Lpar2 Lpar3 Lpar4 Lpar5 Lpar6 Lpcat1 Lpcat2 Lpcat3 Lpcat4 Lpgat1
Lpin1 Lpin2 Lpin3 Lpl Lpo Lpp Lpxn Lrat Lratd1 Lratd2 Lrba Lrch1 Lrch3 Lrch4 Lrcol1 Lrfn1 Lrfn2 Lrfn3 Lrfn4 Lrg1 Lrguk Lrif1 Lrig1 Lrig2 Lrig3
Lrit1 Lrit2 Lrit3 Lrmda Lrp1 Lrp10 Lrp11 Lrp12 Lrp1b Lrp2 Lrp2bp Lrp3 Lrp4 Lrp5 Lrp6 Lrp8 Lrpap1 Lrpprc Lrr1 Lrrc1 Lrrc10 Lrrc10b Lrrc14 Lrrc14b Lrrc15
Lrrc17 Lrrc18 Lrrc19 Lrrc2 Lrrc20 Lrrc23 Lrrc24 Lrrc25 Lrrc26 Lrrc27 Lrrc28 Lrrc3 Lrrc30 Lrrc32 Lrrc36 Lrrc37 Lrrc37a Lrrc39 Lrrc3b Lrrc3c Lrrc40 Lrrc41 Lrrc42 Lrrc45 Lrrc46
Lrrc47 Lrrc49 Lrrc4b Lrrc4c Lrrc51 Lrrc55 Lrrc56 Lrrc57 Lrrc58 Lrrc59 Lrrc61 Lrrc63 Lrrc66 Lrrc69 Lrrc7 Lrrc71 Lrrc72 Lrrc73 Lrrc74b Lrrc75a Lrrc75b Lrrc8a Lrrc8b Lrrc8c Lrrc8d
Lrrc8e Lrrc9 Lrrcc1 Lrrd1 Lrrfip1 Lrrfip2 Lrriq3 Lrriq4 Lrrk1 Lrrk2 Lrrn1 Lrrn2 Lrrn3 Lrrn4 Lrrn4cl Lrrtm1 Lrrtm2 Lrrtm3 Lrrtm4 Lrsam1 Lrtm1 Lrtm2 Lrwd1 Lsamp Lsg1
Lsm1 Lsm10 Lsm11 Lsm12 Lsm14a Lsm14b Lsm2 Lsm3 Lsm4 Lsm5 Lsm6 Lsm7 Lsm8 Lsmem1 Lsp1 Lsr Lss Lst1 Lta Lta4h Ltb4r1 Ltbp1 Ltbp2 Ltbp4 Ltbr
Ltc4s Ltf Ltk Ltn1 LTO1 Ltv1 Luc7l Luc7l2 Luc7l3 Lum Lurap1 Lurap1l Luzp1 Luzp2 Luzp4 Lvrn Lxn Ly6c2 Ly6d Ly6e Ly6f Ly6g Ly6g2 Ly6g5b Ly6g6c
Ly6g6d Ly6g6f Ly6g6g Ly6h Ly6i Ly6k Ly6m Ly75 Ly9 Ly96 Lyar Lyl1 Lyn Lynx1 Lypd1 Lypd10 Lypd3 Lypd4 Lypd6 Lypd6b Lypd8l Lypd9 Lypla1 Lypla2 Lyplal1
Lyrm1 Lyrm2 Lyrm4 Lyrm7 Lyrm9 Lyset Lysmd1 Lysmd2 Lysmd3 Lysmd4 Lyst Lyz1 Lyz2 Lyz3 Lyzl1 Lyzl4 Lyzl6 Lzic Lztfl1 Lztr1 Lzts1 Lzts2 Lzts3 M1ap M6pr
Mab21l1 Mab21l2 Mab21l3 Mab21l4 Macf1 Macir Maco1 Macrod1 Macrod2 Macroh2a1 Mad1l1 Mad2l1 Mad2l1bp Mad2l2 Madcam1 Madd Maea Maf Maf1 Mafa Mafb Maff Mafg Mafk Mag
Magea3 Mageb18 Mageb3 Maged1 Maged2 Magee1 Mageh1 Magel2 Magi1 Magi2 Magi3 Magoh Magohb Magt1 Maip1 Majin Mak Mak16 Mal Mal2 Malrd1 Malsu1 Malt1 Mamdc2 Mamdc4
Maml1 Maml2 Maml3 Mamld1 Mamstr Man1a Man1a2 Man1b1 Man1c1 Man2a1 Man2a2 Man2b1 Man2b2 Man2c1 Manba Manbal Manea Manf Mansc1 Maoa Maob Map10 Map1a Map1b Map1lc3a
Map1lc3b Map1s Map2 Map2k1 Map2k2 Map2k3 Map2k4 Map2k5 Map2k6 Map2k7 Map3k1 Map3k10 Map3k11 Map3k12 Map3k13 Map3k14 Map3k15 Map3k19 Map3k2 Map3k20 Map3k21 Map3k3 Map3k4 Map3k5 Map3k6
Map3k7 Map3k7cl Map3k8 Map3k9 Map4 Map4k1 Map4k2 Map4k3 Map4k4 Map4k5 Map6 Map6d1 Map7 Map7d1 Map7d2 Map9 Mapda Mapk1 Mapk10 Mapk11 Mapk12 Mapk13 Mapk14 Mapk15 Mapk1ip1
Mapk1ip1l Mapk3 Mapk4 Mapk6 Mapk7 Mapk8 Mapk8ip1 Mapk8ip2 Mapk8ip3 Mapk9 Mapkap1 Mapkapk2 Mapkapk3 Mapkapk5 Mapkbp1 Mapre1 Mapre2 Mapre3 Mapt Marchf1 Marchf10 Marchf11 Marchf2 Marchf3 Marchf4
Marchf5 Marchf6 Marchf7 Marchf8 Marcks Marcksl1 Marco Marf1 Mark2 Mark3 Mark4 Mars1 Mars2 Marveld1 Marveld2 Mas1 Maskbp3 Masp1 Masp2 Mast1 Mast2 Mast3 Mast4 Mastl Mat1a
Mat2a Mat2b Matcap1 Matk Matn2 Matn3 Matn4 Matr3 Mau2 Mavs Max Mb Mb21d2 Mbd2 Mbd3 Mbd4 Mbd5 Mbd6 Mbip Mbl1 Mbl2 Mblac1 Mblac2 Mbnl1 Mbnl2
Mbnl3 Mboat1 Mboat2 Mboat4 Mboat7 Mbp Mbtd1 Mbtps1 Mbtps2 Mc1r Mc2r Mc3r Mc5r Mcam Mcat Mcc Mccc1 Mccc2 Mcee Mcemp1 Mcf2 Mcf2l Mcfd2 Mchr1 Mcl1
Mcm10 Mcm2 Mcm3 Mcm3ap Mcm4 Mcm6 Mcm7 Mcm8 Mcmbp Mcmdc2 Mcoln1 Mcoln2 Mcoln3 Mcph1 Mcpt4 Mcpt8 Mcrip1 Mcrip2 Mcrs1 Mctp1 Mctp2 Mcts1 Mcts2 Mcu Mcub
Mcur1 Mdc1 Mdfi Mdfic Mdfic2 Mdga1 Mdga2 Mdh1 Mdh1b Mdh2 Mdk Mdm2 Mdm4 Mdn1 Mdp1 Me1 Me2 Me3 Mea1 Meaf6 Meak7 Mecom Mecp2 Mecr Med1
Med10 Med11 Med12 Med12l Med13 Med13l Med14 Med15 Med16 Med17 Med18 Med19 Med20 Med21 Med22 Med24 Med25 Med26 Med27 Med28 Med29 Med30 Med31 Med4 Med6
Med7 Med8 Med9 Medag Mef2a Mef2b Mef2c Mef2d Mefv Megf10 Megf11 Megf6 Megf8 Megf9 Mei1 Mei4 Meig1 Meikin Meiob Meioc Meiosin Meis1 Meis2 Meis3 Melk
Meltf Memo1 Men1 Mep1a Mepce Mertk Mesd Mesp1 Mesp2 Mest Metap1 Metap1d Metap2 Metrn Metrnl Mettl1 Mettl13 Mettl14 Mettl15 Mettl16 Mettl17 Mettl18 Mettl2 Mettl21a Mettl21c
Mettl21e Mettl22 Mettl23 Mettl24 Mettl25 Mettl25b Mettl26 Mettl27 Mettl28 Mettl3 Mettl4 Mettl5 Mettl6 Mettl8 Mettl9 Mex3a Mex3b Mex3c Mex3d Mfap1a Mfap1b Mfap3 Mfap3l Mfap4 Mfap5
Mff Mfge8 Mfhas1 Mfn1 Mfn2 Mfng Mfsd1 Mfsd11 Mfsd12 Mfsd2a Mfsd2b Mfsd6 Mfsd6l Mfsd8 Mga Mgam Mgarp Mgat1 Mgat2 Mgat3 Mgat4a Mgat4b Mgat4c Mgat4d Mgat4f
Mgat5 Mgat5b Mgl2 Mgll Mgme1 Mgmt Mgp Mgrn1 Mgst1 Mgst2 Mgst3 Mia2 Mia3 Mib1 Mib2 Mical1 Mical2 Mical3 Micall1 Micall2 Micos10 Micos13 Micu1 Micu2 Micu3
Mid1 Mid1ip1 Mid2 Mideas Midn Mief1 Mief2 Mien1 Mier1 Mier2 Mier3 Mif Mif4gd Miga1 Miga2 Miip Mill2 Milr1 Mims1 Mims2 Minar1 Mindy1 Mindy2 Mindy3 Mindy4
Mink1 Minpp1 Mios Miox Mip Mipep Mipol1 Mis12 Mis18a Mis18bp1 Misfa Misp3 Mitd1 Mitf Mix23 Mixl1 Mki67 Mkks Mkln1 Mknk1 Mknk2 Mkrn1 Mkrn2 Mkrn2os Mkrn3
Mks1 Mkx Mlana Mlec Mlf1 Mlf2 Mlh1 Mlh3 Mlip Mlkl Mllt1 Mllt10 Mllt11 Mllt3 Mllt6 Mlph Mlst8 Mlx Mlxip Mlxipl Mlycd Mmaa Mmab Mmachc Mmadhc
Mmd Mmd2 Mme Mmel1 Mmgt1 Mmgt2 Mmp11 Mmp12 Mmp13 Mmp14 Mmp15 Mmp16 Mmp17 Mmp19 Mmp1b Mmp2 Mmp21 Mmp23 Mmp24 Mmp25 Mmp27 Mmp28 Mmp3 Mmp7 Mmp8
Mmp9 Mmrn1 Mmrn2 Mms19 Mms22l Mmut Mn1 Mnat1 Mnd1 Mndal Mnmip1 Mns1 Mnt Moap1 Mob1a Mob1b Mob2 Mob3a Mob3b Mob3c Mob4 Mobp Mocos Mocs1 Mocs2
Mocs3 Mogat1 Mogat2 Mogs Mok Mon1a Mon1b Mon2 Morc2a Morc2b Morc3 Morc4 Morf4l1 Morf4l2 Morn1 Morn2 Morn3 Morn4 Morn5 Mosmo Mospd1 Mospd2 Mospd3 Mov10 Mov10l1
Moxd1 Moxd2 Mpc1 Mpc2 Mpdu1 Mpdz Mpeg1 Mpg Mphosph10 Mphosph6 Mphosph8 Mphosph9 Mpi Mpl Mplkip Mplkipl1 Mpnd Mpo Mpp1 Mpp2 Mpp3 Mpp4 Mpp7 Mppe1 Mpped1
Mpped2 Mprip Mpst Mpv17 Mpv17l Mpv17l2 Mpz Mpzl1 Mpzl2 Mpzl3 Mr1 Mrap Mrap2 Mras Mrc1 Mrc2 Mre11a Mreg Mrfap1 Mrgbp Mrgpra3 Mrgpra6 Mrgpra9 Mrgprb2 Mrgprb3
Mrgprb8 Mrgpre Mrgprf Mrgprg Mrgprh Mri1 Mrm1 Mrm2 Mrm3 Mrnip Mro Mroh1 Mroh2a Mroh2b Mroh3 Mroh4 Mroh5 Mroh6 Mroh7 Mroh8 Mroh9 Mrpl1 Mrpl10 Mrpl11 Mrpl12
Mrpl13 Mrpl14 Mrpl15 Mrpl16 Mrpl17 Mrpl18 Mrpl19 Mrpl2 Mrpl20 Mrpl21 Mrpl22 Mrpl23 Mrpl24 Mrpl27 Mrpl28 Mrpl3 Mrpl30 Mrpl32 Mrpl33 Mrpl34 Mrpl35 Mrpl36 Mrpl37 Mrpl38 Mrpl39
Mrpl4 Mrpl40 Mrpl41 Mrpl42 Mrpl43 Mrpl44 Mrpl45 Mrpl46 Mrpl47 Mrpl48 Mrpl49 Mrpl50 Mrpl51 Mrpl52 Mrpl53 Mrpl54 Mrpl55 Mrpl57 Mrpl58 Mrpl9 Mrps10 Mrps11 Mrps12 Mrps14 Mrps15
Mrps16 Mrps17 Mrps18a Mrps18b Mrps18c Mrps2 Mrps21 Mrps22 Mrps23 Mrps24 Mrps25 Mrps26 Mrps27 Mrps28 Mrps30 Mrps31 Mrps33 Mrps34 Mrps35 Mrps5 Mrps6 Mrps7 Mrps9 Mrrf Mrs2
Mrtfa Mrtfb Mrto4 Ms4a1 Ms4a10 Ms4a12 Ms4a13 Ms4a14 Ms4a18 Ms4a19 Ms4a2 Ms4a20 Ms4a3 Ms4a4a Ms4a4b Ms4a4c Ms4a4d Ms4a5 Ms4a6b Ms4a6c Ms4a6d Ms4a7 Msantd1 Msantd2 Msantd3
Msantd4 Msc Msgn1 Msh2 Msh3 Msh4 Msh5 Msh6 Msi1 Msi2 Msl1 Msl2 Msl3 Msl3l2 Msln Mslnl Msmb Msmo1 Msn Msr1 Msrb1 Msrb2 Msrb3 Mss51 Mst1
Mst1r Mstn Msto1 Msx1 Msx3 Mt-Cyb Mt1 Mt2 Mt3 Mt4 Mta1 Mta2 Mta3 Mtap Mtarc1 Mtarc2 Mtbp Mtch1 Mtch2 Mtcl1 Mtcl2 Mtcl3 Mtco1 Mtco2 Mtcp1
Mtdh Mterf1a Mterf1b Mterf2 Mterf3 Mterf4 Mtf1 Mtf2 Mtfmt Mtfp1 Mtfr1 Mtfr1l Mtfr2 Mtg1 Mtg2 Mthfd1 Mthfd1l Mthfd2 Mthfd2l Mthfr Mthfs Mthfsd Mthfsl Mtif2 Mtif3
Mtln Mtm1 Mtmr1 Mtmr10 Mtmr11 Mtmr12 Mtmr14 Mtmr2 Mtmr3 Mtmr4 Mtmr6 Mtmr7 Mtmr9 Mtnap1 Mtnd1 Mtnd2 Mtnd3 Mtnd4 Mtnd4l Mtnd5 Mtnd6 Mtnr1a Mtnr1b Mto1 Mtor
Mtpap Mtpn Mtr Mtres1 Mtrex Mtrf1l Mtrr Mtss1 Mtss2 Mttp Mturn Mtus1 Mtus2 Mtx1 Mtx2 Mtx3 Muc1 Muc13 Muc15 Muc17 Muc2 Muc20 Muc3a Muc4 Muc5ac
Muc5b Mucl2 Mucl3 Mug1 Mul1 Mup1 Mup10 Mup11 Mup14 Mup18 Mup2 Mup20 Mup21 Mup3 Mup6 Mup7 Mus81 Musk Mustn1 Mutyh Mvb12a Mvb12b Mvd Mvk Mvp
Mx1 Mx2 Mxd1 Mxd3 Mxd4 Mxi1 Mxra7 Mxra8 Myadm Myadml2 Myb Mybbp1a Mybl2 Mybpc1 Mybpc2 Mybpc3 Mybph Mybphl Myc Mycbp Mycbp2 Mycbpap Mycl Mycn Myct1
Myd88 Mydgf Myef2 Myf5 Myg1 Myh10 Myh11 Myh13 Myh14 Myh3 Myh7 Myh7b Myh8 Myh9 Myl1 Myl10 Myl12a Myl12b Myl2 Myl3 Myl4 Myl6 Myl6b Myl7 Myl9
Mylip Mylk Mylk2 Mylk3 Mylk4 Mymk Mymx Mynn Myo10 Myo15a Myo15b Myo16 Myo18a Myo18b Myo19 Myo1a Myo1b Myo1c Myo1d Myo1e Myo1f Myo1g Myo1h Myo3a Myo3b
Myo5a Myo5b Myo6 Myo7a Myo9a Myo9b Myocd Myocos Myof Myog Myom1 Myom2 Myom3 Myorg Myoz1 Myoz3 Mypn Mypop Myrf Myrfl Myrip Mysm1 Myt1 Myt1l Myzap
Mzf1 Mzt1 Mzt2 N4bp1 N4bp2 N4bp2l1 N4bp2l2 N4bp3 Naa10 Naa12 Naa15 Naa16 Naa20 Naa25 Naa30 Naa35 Naa38 Naa40 Naa50 Naa60 Naa80 Naaa Naalad2 Naaladl1 Naaladl2
Nab1 Nab2 Nabp1 Nabp2 Naca Nacad Nacc1 Nacc2 Nadk Nadk2 Nadsyn1 Nae1 Naf1 Naga Nagk Naglu Nagpa Nags Naif1 Naip1 Naip2 Naip5 Naip6 Nalcn Nampt
Nanos1 Nanos2 Nanos3 Nanp Nans Nap1l1 Nap1l2 Nap1l3 Nap1l4 Nap1l5 Napa Napb Napepld Napg Naprt Napsa Narf Nars1 Nars2 Nasp Nat1 Nat10 Nat14 Nat2 Nat3
Nat8f1 Nat8f2 Nat8f3 Nat8f4 Nat8f5 Nat8l Nat9 Natd1 Nav1 Nav2 Nav3 Naxd Naxe Nbas Nbdy Nbea Nbeal1 Nbeal2 Nbl1 Nbn Nbr1 Ncald Ncam1 Ncam2 Ncapd2
Ncapg Ncapg2 Ncaph Ncaph2 Ncbp1 Ncbp2 Ncbp2as2 Ncbp3 Nccrp1 Ncdn Nceh1 Ncf1 Ncf2 Ncf4 Nck1 Nck2 Nckap1 Nckap1l Nckap5 Nckap5l Nckipsd Ncln Ncmap Ncoa1 Ncoa2
Ncoa4 Ncoa5 Ncoa6 Ncoa7 Ncor2 Ncs1 Ncstn Ndc1 Ndc80 Nde1 Ndel1 Ndfip1 Ndfip2 Ndnf Ndor1 Ndrg1 Ndrg2 Ndrg3 Ndrg4 Ndst1 Ndst2 Ndst3 Ndst4 Ndufa1 Ndufa10
Ndufa11 Ndufa12 Ndufa13 Ndufa2 Ndufa3 Ndufa5 Ndufa6 Ndufa7 Ndufa8 Ndufa9 Ndufab1 Ndufaf1 Ndufaf2 Ndufaf3 Ndufaf4 Ndufaf5 Ndufaf6 Ndufaf7 Ndufaf8 Ndufb10 Ndufb11b Ndufb2 Ndufb3 Ndufb4 Ndufb5
Ndufb6 Ndufb7 Ndufb8 Ndufb9 Ndufc1 Ndufc2 Ndufs1 Ndufs2 Ndufs3 Ndufs4 Ndufs5 Ndufs6 Ndufs7 Ndufs8 Ndufv1 Ndufv2 Ndufv3 Neb Nebl Necab1 Necab2 Necab3 Necap1 Necap2 Nectin1
Nectin2 Nectin3 Nectin4 Nedd1 Nedd4 Nedd4l Nedd8 Nedd9 Nefh Nefm Negr1 Neil1 Neil2 Neil3 Nek1 Nek10 Nek11 Nek2 Nek3 Nek4 Nek5 Nek6 Nek7 Nek8 Nek9
Nelfa Nelfb Nelfcd Nelfe Nell1 Nell2 Nemf Nemp1 Nemp2 Nenf Nepn Nes Net1 Neto2 Neu1 Neu2 Neu3 Neurl1a Neurl1b Neurl2 Neurl3 Neurl4 Neurod4 Neurod6 Nexmif
Nexn Nf1 Nf2 Nfam1 Nfasc Nfat5 Nfatc2 Nfatc2ip Nfatc3 Nfatc4 Nfe2l1 Nfe2l2 Nfe2l3 Nfia Nfib Nfic Nfil3 Nfix Nfkb1 Nfkb2 Nfkbia Nfkbib Nfkbid Nfkbie Nfkbil1
Nfkbiz Nfrkb Nfs1 Nfu1 Nfx1 Nfxl1 Nfya Nfyb Nfyc Ngb Ngdn Ngef Ngf Ngly1 Ngp Ngrn Nhej1 Nherf1 Nherf2 Nherf4 Nhlh1 Nhlrc1 Nhlrc2 Nhlrc3 Nhp2
Nhs Nhsl1 Nhsl2 Niban1 Niban2 Niban3 Nicn1 Nicol1 Nid1 Nid2 Nif3l1 Nifk Nim1k Nin Ninj1 Ninj2 Ninl Nip7 Nipa1 Nipa2 Nipal1 Nipal2 Nipal3 Nipal4 Nipbl
Nipsnap1 Nipsnap2 Nipsnap3a Nipsnap3b Nisch Nit1 Nit2 Nkain1 Nkain2 Nkain3 Nkain4 Nkap Nkapd1 Nkapl Nkd1 Nkd2 Nkg7 Nkiras1 Nkiras2 Nkrf Nktr Nkx2-1 Nkx2-2 Nkx2-3 Nkx2-5
Nkx2-6 Nkx3-2 Nkx6-1 Nkx6-3 Nle1 Nlgn1 Nlgn2 Nlgn3 Nlk Nln Nlrc3 Nlrc4 Nlrc5 Nlrp10 Nlrp12 Nlrp1a Nlrp1b Nlrp2 Nlrp3 Nlrp4b Nlrp4c Nlrp4e Nlrp5 Nlrp6 Nlrx1
Nmb Nmbr Nmd3 Nme1 Nme2 Nme3 Nme4 Nme5 Nme6 Nme7 Nme8 Nme9 Nmi Nmnat1 Nmnat2 Nmnat3 Nmral1 Nmrk1 Nmt1 Nmt2 Nmu Nmur1 Nmur2 Nnat Nnmt
Nnt Noa1 Noazfp Nob1 Nobox Noc2l Noc3l Noc4l Noct Nod1 Nod2 Nol10 Nol11 Nol12 Nol3 Nol4 Nol4l Nol6 Nol7 Nol8 Nol9 Nolc1 Nom1 Nomo1 Nono
Nop10 Nop14 Nop16 Nop2 Nop53 Nop56 Nop58 Nop9 Nopchap1 Nos1 Nos1ap Nos2 Nos3 Nosip Nostrin Notch1 Notch3 Notch4 Noto Notum Nova1 Nova2 Nox1 Nox3 Noxa1
Noxo1 Noxred1 Npas1 Npas2 Npas4 Npat Npb Npc1 Npc2 Npcd Npdc1 Npepl1 Npepps Npff Npffr1 Npffr2 Nphp1 Nphp3 Nphp4 Nphs1 Nphs2 Npl Nploc4 Npm1 Npm2
Npm3 Npnt Nppc Npr1 Npr2 Npr3 Nprl2 Nprl3 Nps Npsr1 Nptn Nptx1 Nptx2 Nptxr Npvf Npw Npy Npy1r Npy2r Npy4r Npy5r Npy6r Nqo1 Nqo2 Nr0b2
Nr1d1 Nr1d2 Nr1h2 Nr1h3 Nr1h4 Nr1h5 Nr1i2 Nr1i3 Nr2c1 Nr2c2 Nr2c2ap Nr2e1 Nr2f1 Nr2f2 Nr2f6 Nr3c2 Nr4a1 Nr4a2 Nr4a3 Nr5a2 Nr6a1 Nradd Nrap Nrarp Nras
Nrbf2 Nrbp1 Nrbp2 Nrcam Nrdc Nrde2 Nrep Nrf1 Nrg1 Nrg2 Nrg4 Nrgn Nrip1 Nrip2 Nrip3 Nrl Nrm Nrn1 Nrn1l Nrp1 Nrp2 Nrros Nrsn1 Nrsn2 Nrtn
Nrxn1 Nrxn2 Nrxn3 Nsa2 Nsd1 Nsd2 Nsd3 Nsdhl Nsf Nsfl1c Nsg1 Nsg2 Nsl1 Nsmaf Nsmce1 Nsmce2 Nsmce3 Nsmce4a Nsmf Nsrp1 Nsun2 Nsun3 Nsun4 Nsun5 Nsun6
Nsun7 Nt5c Nt5c1a Nt5c2 Nt5c3 Nt5c3b Nt5dc1 Nt5dc2 Nt5dc3 Nt5e Nt5el Nt5m Ntan1 Ntaq1 Ntf3 Nthl1 Ntmt1 Ntn1 Ntn3 Ntn4 Ntn5 Ntng1 Ntng2 Ntpcr Ntrk1
Ntrk2 Ntrk3 Nts Nuak1 Nuak2 Nub1 Nubp1 Nubp2 Nubpl Nucb1 Nucb2 Nucks1 Nucleolin Nudc Nudcd1 Nudcd2 Nudcd3 Nudt1 Nudt12 Nudt13 Nudt14 Nudt16 Nudt16l1 Nudt16l2 Nudt17
Nudt18 Nudt19 Nudt2 Nudt21 Nudt22 Nudt3 Nudt4 Nudt5 Nudt6 Nudt7 Nudt8 Nudt9 Nuf2 Nufip1 Nufip2 Nuggc Numa1 Numb Numbl Nup107 Nup133 Nup153 Nup155 Nup160 Nup188
Nup205 Nup210 Nup214 Nup35 Nup37 Nup42 Nup43 Nup50 Nup50l Nup54 Nup58 Nup85 Nup88 Nup93 Nupr1 Nupr2 Nus1 Nusap1 Nutf2 Nutm1 Nvl Nwd1 Nwd2 Nxf1 Nxf7
Nxn Nxnl1 Nxpe2 Nxpe3 Nxpe5 Nxph1 Nxph2 Nxph3 Nxph4 Nxt1 Nxt2 Nyap1 Nyap2 Oacyl Oaf Oard1 Oas1a Oas1b Oas1c Oas1d Oas1f Oas1g Oas1h Oas2 Oas3
Oasl1 Oasl2 Oat Oaz1 Oaz2 Oaz3 Obi1 Obp2a Obscn Obsl1 Oc90 Oca2 Ocel1 Ociad1 Ociad2 Ocln Ocm Ocrl Ocstamp Odad1 Odad2 Odad3 Odad4 Odam Odaph
Odc1 Odf1 Odf2 Odf2l Odr4 Ofcc1 Ofd1 Oga Ogdh Ogdhl Ogfod1 Ogfod2 Ogfod3 Ogfr Ogfrl1 Ogg1 Ogn Ogt Oip5 Oit3 Ola1 Olah Olfm1 Olfm2 Olfm3
Olfm4 Olfm5 Olfml1 Olfml2a Olfml2b Olfml3 Olfr13 Olfr64 Olig1 Olig2 Olig3 Olr1 Oma1 Omd Omg Omp Omt2a Onecut1 Onecut2 Onecut3 Oog3 Oosp1 Oosp2 Opa1 Opa3
Opalin Opcml Ophn1 Oplah Opn1mw Opn1sw Opn3 Opn4 Oprd1 Oprk1 Oprl1 Oprm1 Optc Optn Or10a49 Or10a5 Or10aa1 Or10aa3 Or10ac1 Or10ad1b Or10ad1c Or10ag54 Or10ah1-ps1 Or10ak11 Or10ak12
Or10ak16 Or10ak8 Or10ak9 Or10al4 Or10al5 Or10am5 Or10c1 Or10d3 Or10g1 Or10g1b Or10g6 Or10g7 Or10g9 Or10g9b Or10h28 Or10j2 Or10j27 Or10j3b Or10j5 Or10k2 Or10n1 Or10q3 Or10s1 Or10v1 Or10v9
Or11a4 Or11g24 Or11g26 Or11h4 Or11i1 Or11m3 Or11q2 Or12e14 Or12e8 Or12j3 Or12j4 Or12j5 Or13a21 Or13a22 Or13a24 Or13a26 Or13c7b Or13e8 Or13j1 Or13l2 Or13p3 Or13p5 Or14a256 Or14a260 Or14c43
Or1ab2 Or1ad6 Or1ad8 Or1b1 Or1e16 Or1i2 Or1j1 Or1j11 Or1j12 Or1j14 Or1j15 Or1j19 Or1j20 Or1m1 Or1o3 Or1o4 Or1p1 Or1p1c Or1r1 Or2a12 Or2a20 Or2a5 Or2ag16 Or2ag17 Or2ag1b
Or2ag2 Or2ag2b Or2at4 Or2av9 Or2b11 Or2b28 Or2f2 Or2h1 Or2h15 Or2h2 Or2i1 Or2k2 Or2l13 Or2m13 Or2o1 Or2q1 Or2t1 Or2t43 Or2t47 Or2w1 Or2w25 Or2w3b Or2y1 Or2y14 Or2y16
Or2z9 Or3a1d Or3a4 Or4a2 Or4a47 Or4a70 Or4a71 Or4a81 Or4b1b Or4c10 Or4c100 Or4c109 Or4c10b Or4c120 Or4c123 Or4c125 Or4c127 Or4c12b Or4c3 Or4c35 Or4c99 Or4d10 Or4d10b Or4d10c Or4d2b
Or4e1 Or4f14b Or4f15 Or4f4b Or4f59 Or4f7 Or4p22 Or4p8 Or4x6 Or51a10 Or51a24 Or51a42 Or51ac3 Or51ah3 Or51ai2 Or51e2 Or51f1d Or51f5 Or51h7 Or51i2 Or51k1 Or51k7 Or51l14 Or51q1 Or51r1
Or51v8 Or52a20 Or52a33 Or52ab4 Or52ac1 Or52ad1 Or52ae9 Or52b2 Or52b3 Or52b4 Or52d1 Or52e5 Or52e7 Or52h1 Or52h2 Or52m1 Or52m2 Or52n20 Or52n2b Or52n2c Or52n4 Or55b10 Or55b3 Or55b4 Or56b1b
Or5a1 Or5ac25 Or5af1 Or5ak20 Or5ak22 Or5ak4 Or5al1 Or5al6 Or5an10 Or5an11 Or5an1c Or5an9 Or5aq1 Or5aq7 Or5b108 Or5b120 Or5d14 Or5d16 Or5d18 Or5d35 Or5g25 Or5h19 Or5j3 Or5k1b Or5l13
Or5m3 Or5o1 Or5p50 Or5p51 Or5p54 Or5p55 Or5p56 Or5p62 Or5p70 Or5p73 Or5p80 Or5t16 Or5v1 Or5w12 Or6aa1 Or6ae1 Or6b13 Or6b2b Or6b3 Or6c1 Or6c206 Or6c212 Or6c2b Or6c35 Or6c68
Or6c8b Or6d12 Or6d13 Or6d14 Or6d15 Or6e1 Or6f2 Or6k14 Or6k2 Or6k6 Or6y1 Or7a37 Or7a38 Or7c19 Or7e173 Or7e174 Or7e175 Or7e177 Or7g17 Or7g25 Or7g27 Or8b12 Or8b12b Or8b12c Or8b39
Or8b44 Or8b46 Or8b54 Or8b57 Or8b8 Or8b9 Or8c11 Or8d1 Or8d6 Or8g22 Or8g34 Or8g37 Or8g53 Or8g54 Or8k17 Or8k24 Or8s16 Or8s5 Or8u8 Or9a4 Or9a7 Or9g8 Or9k2 Or9m1b Or9m2
Or9s13 Or9s18 Orai1 Orai2 Orai3 Orc1 Orc2 Orc3 Orc4 Orc5 Orc6 Orm1 Orm2 Orm3 Ormdl1 Ormdl2 Ormdl3 Os9 Osbp Osbp2 Osbpl10 Osbpl11 Osbpl1a Osbpl2 Osbpl3
Osbpl5 Osbpl6 Osbpl7 Osbpl8 Osbpl9 Oscar Oscp1 Oser1 Osgep Osgepl1 Osgin1 Osgin2 Osm Osmr Osr1 Osr2 Ost4 Ostc Ostf1 Ostm1 Ostn Otc Otoa Otof Otog
